Organism: Homo sapiens
Source: ChEA3 tissue library, osteoblast
Content: genes co-expressed with the factor in samples of this tissue

Co-expressed genes (300):
C12orf57 MZT2A BBLN SELENOH RPS19 UQCR11 RPS2 TRAPPC5 RPS17 RPL37 H2AC25 MZT2B FMC1 MRPL57 MRPL41 SCAND1 TMA7 TMEM160 NDUFA11 ARL6IP4 RPS19BP1 HSCB COX6B1 ROMO1 UQCC3
RPL17 PTPMT1 ATP5IF1 ANAPC11 MRPS21 NDUFAF8 RPL37A COX7C SIVA1 NDUFA7 RPL30 WDR83OS NDUFS6 RPL31 RPL41 PFDN6 LAMTOR2 HINT2 NDUFB8 NDUFA1 UBL5 PAM16 RPL38 PET100 NICOL1
NAA38 RPL36AL RPS12 ECI1 SMIM26 LSM7 PTRHD1 C22orf39 RNF7 FOXA2 MRPL23 SNF8 AURKAIP1 NDUFC2 MRPL33 PAIP2B SAP18 SELENOK ZNF771 CIAO2A RPL36A MICOS13 TRIM7 RPL34 OLA1P2
NDUFA3 DCXR C16orf95 NDUFB4 RPL26 ELOB ATP5MJ RPS15A ALKBH7 EMC6 GCHFR IFI27L1 BOLA2B RPL32 PDCD6IPP2 ZNF157 HIGD2A NDUFA2 LSM3 NSA2 PDCD5 RPS24 ATP5ME CTRC RPS28
ATP5F1E SNRPF OXLD1 TSR3 AC092933.4 ZNHIT1 AAMDC MRPL55 COA8 PNKD BAD MRPS17 LAMTOR4 CHCHD5 SNRPG RPP21 DDT MRPS26 HNRNPA1L3 BLOC1S1 RPS27 MRPS28 ZSWIM7 UQCR10 COX7A2
MRPS33 COX7B PSMB10 RAB13 PCNPP2 TCEAL2 GEMIN6 MRPL51 STRA13 IFI27L2 DPY30 UQCRH CCDC51 RP11-570L14.1 MICOS10 SURF2 CDC26 COX6B2 COX6A1 ZNF3 MYL6B MRPL53 NDUFS7 UQCC5 MAGOH
RPL23 TZMP1 CISD3 NDUFB11 PRDX5 ARL16 BTBD17 HMGN5 ACSL6 MRPL34 PSMG4 MRPS24 RPS20 NEDD8 WDR83 PIN4 EXOSC3 NDUFB6 RPL12 CMC2 RAB5IF ISOC2 SLIRP COA4 SWI5
RPL21 OR4C3 FKBP2 C19orf53 DGCR6L NDUFC1 MRPS18C NUDCD2 PHPT1 UQCC2 SNRPC RP3-499B10.3 CH17-472G23.2 NDUFB7 ZMAT5 TOMM7 MS4A10 SLX9 COMMD6 BORCS8 NDUFB1 SWSAP1 HES2 MRPL32 PECAM1
TMEM256 C1orf167 MTHFS AC012314.1 AC012314.2 AC012314.3 AC012314.4 AC012314.5 AC012314.6 RAD51C LAGE3 OARD1 DNPH1 MRPL16 BCL7C RPS21 COX14 SAC3D1 POLR2I SNAPC5 PAXX SNRPE ENY2 TMEM258 ELOC
CIAO2B NDUFS5 SCNM1 ITGAE CFAP68 SMIM10L1 ITGA2B ZNF593 COX6C UBXN1 WDR74 AC093826.1 BOLA3 MIEN1 PCLAF SPIB RBX1 HSPE1 PSMC3IP MRPL27 MRPL14 TCEAL3 CCDC167 NUDT1 KIAA1210
HRAS CRYBB2P1 PDCD2 RP11-390M11.1 TSR2 RP11-44M6.3 RANGRF SF3B6 CENPW RPS15 SNRPD1 NDUFB3 CDKN3 ZRSR2 RPS27A SCRT2 SMDT1 LCN8 PGP ATP5MK CMC1 MOCS2 EDF1 H2AJ RHOH
MRPL13 LYRM4 EEF1D RHBG UBALD2 RPL11 EMC9 H2BC9 CATIP BPIFA2 CCDC88B ECEL1P1 RPS23 RPL27A RP11-58E21.1 NDUFB2 MRPL54 METTL26 RP11-66N5.2 ATP5PF ETFB UQCRB RPL39 COX17 MRPL40

Transcription factor: ZNF428 (zinc finger protein 428)
